cellular response to phorbol 13-acetate 12-myristate
Gallus gallus, Gene Ontology annotations

Any process that results in a change in state or activity of a cell (in terms of movement, secretion, enzyme production, gene expression, etc.) as a result of a phorbol 13-acetate 12-myristate stimulus.

Identifier: GO:1904628
Synonyms: cellular response to phorbol 12-tetradecanoate 13-acetate; cellular response to response to PMA; cellular response to tetradecanoylphorbol acetate; cellular response to TPA
Parent terms: is a cellular response to lipid; is a cellular response to alcohol; is a cellular response to ketone; is a response to phorbol 13-acetate 12-myristate
Aspect: biological process
Evidence codes: IEA electronic annotation

Genes annotated directly (1):
- LOC107055388 (mitogen-activated protein kinase kinase kinase kinase 1-like): involved in, IEA
